phosphonoacetate hydrolase activity
Pseudomonas aeruginosa PAO1, Gene Ontology annotations

Catalysis of the reaction: H2O + phosphonoacetate = acetate + H+ + phosphate.

Identifier: GO:0047400
Parent terms: is a hydrolase activity, acting on carbon-phosphorus bonds
Aspect: molecular function
Evidence codes: IEA electronic annotation

Genes annotated directly (1):
- PA0128 (hypothetical protein): enables, IEA
